zygote asymmetric cell division
Mus musculus, Gene Ontology annotations

The division of the zygote into two daughter cells that will adopt developmentally distinct potentials.

Identifier: GO:0010070
Parent terms: is a asymmetric cell division
Aspect: biological process
Evidence codes: IMP mutant phenotype

Genes annotated directly (2):
- Dicer1 (dicer 1, ribonuclease type III): acts upstream of or within, IMP PMID:17369397
- Rgs14 (regulator of G-protein signaling 14): involved in, IMP PMID:15525537
